Cell type: Megakaryocytes, NA
Species: Mus musculus
Database: singleCellBase
Subtypes: Megakaryocyte_basophil progenitors
Papers: Selective LXR agonist DMHCA corrects retinal and bone marrow dysfunction in type 2 diabetes
Tissue: NA

Markers, PMID 32641586 (2):
- Gata2 (GATA binding protein 2)
- Vwf (Von Willebrand factor)
